# benign recurrent intrahepatic cholestasis

Organism: Homo sapiens
Source: DISEASES (Jensen lab), knowledge channel; confidence from 1 to 5

An intrahepatic cholestasis characterized by intermittent, recurrent episodes of intrahepatic cholestasis mostly without progression to liver damage or extrahepatic bile duct obstruction.

Genes annotated directly (2):
- ABCB11 (ATP binding cassette subfamily B member 11): confidence 5, MedlinePlus
- ATP8B1 (ATPase phospholipid transporting 8B1): confidence 5, MedlinePlus

Identifier: DOID:0070230
Synonyms: BRIC; Summerskill-Walshe-Tygstrup syndrome
Parent terms: is a intrahepatic cholestasis
